EIPR1 (Homo sapiens): relations recorded in curated interaction databases

EIPR1 interacts with AARSD1 (IntAct) [PMID 25036637]; ANKRD20A1 (BioGRID) [PMID 33961781]; ATG9A (BioGRID) [PMID 34369648]; BBS1 (BioGRID) [PMID 26186194]; BORCS6 (BioGRID) [PMID 33961781]; BRK1 (BioGRID) [PMID 33961781]; C19orf25 (BioGRID) [PMID 33961781]; C9orf78 (BioGRID) [PMID 35241646]; CCAR2 (IntAct) [PMID 17353931]; CCDC93 (IntAct/BioGRID) [PMID 27173435]; CCHCR1 (IntAct/BioGRID) [PMID 27173435]; CCT2 (IntAct/BioGRID) [PMID 28514442, 33961781]; CCT3 (IntAct/BioGRID) [PMID 26186194, 28514442, 33961781]; CCT5 (IntAct/BioGRID) [PMID 28514442, 33961781]; CCT6A (IntAct/BioGRID) [PMID 26186194, 28514442, 33961781]; CCT6B (IntAct/BioGRID) [PMID 26186194, 28514442, 33961781]; CCT7 (IntAct/BioGRID) [PMID 26186194, 28514442, 33961781]; CDK2 (IntAct) [PMID 17353931]; CLOCK (IntAct/BioGRID) [PMID 27173435]; CRYBB3 (BioGRID) [PMID 33961781]; CWF19L1 (BioGRID) [PMID 26186194, 33961781]; DDRGK1 (BioGRID) [PMID 32807901]; DDX11L8 (BioGRID) [PMID 26186194]; DEGS1 (IntAct/BioGRID) [PMID 17353931]; DHDH (BioGRID) [PMID 33961781].
EIPR1 interacts with DHH (IntAct/BioGRID) [PMID 28514442, 33961781]; DTNBP1 (IntAct/BioGRID) [PMID 26186194, 28514442, 33961781]; DUSP16 (BioGRID) [PMID 33961781]; DZIP3 (IntAct/BioGRID) [PMID 27173435]; ETV3 (BioGRID) [PMID 26186194]; EXOC1 (IntAct/BioGRID) [PMID 27173435, 28514442, 33961781]; EXOC4 (IntAct/BioGRID) [PMID 27173435]; FAM167A (BioGRID) [PMID 33961781]; FDXR (IntAct/BioGRID) [PMID 26186194, 28514442, 33961781]; FKBPL (IntAct) [PMID 25036637]; GINS2 (BioGRID) [PMID 33961781]; GIT2 (IntAct/BioGRID) [PMID 27173435]; GOLGA5 (IntAct/BioGRID) [PMID 27173435]; GRIPAP1 (IntAct/BioGRID) [PMID 27173435]; HMG20A (IntAct/BioGRID) [PMID 27173435]; HNRNPL (BioGRID) [PMID 28611215]; INSYN1 (BioGRID) [PMID 33961781]; KDELR2 (BioGRID) [PMID 33961781]; KXD1 (BioGRID) [PMID 33961781]; LDHC (IntAct/BioGRID) [PMID 28514442, 33961781]; LRIF1 (IntAct/BioGRID) [PMID 26186194, 28514442]; MAGEA6 (IntAct) [PMID 17353931]; MLF1 (IntAct) [PMID 25036637]; MLF2 (IntAct) [PMID 25036637]; MOB1A (IntAct/BioGRID) [PMID 17353931].
EIPR1 interacts with NCKAP5L (IntAct/BioGRID) [PMID 27173435]; NOTO (IntAct/BioGRID) [PMID 32296183]; NUDC (IntAct) [PMID 25036637]; NUDCD3 (IntAct) [PMID 25036637]; ODAD1 (BioGRID) [PMID 33961781]; OIP5 (IntAct/BioGRID) [PMID 27173435]; PFDN5 (IntAct) [PMID 25036637]; PHF21A (IntAct/BioGRID) [PMID 27173435]; PKN3 (IntAct/BioGRID) [PMID 27173435]; PRKN (BioGRID) [PMID 35256949, 35509820]; PSMD2 (IntAct) [PMID 25036637]; PSMD9 (IntAct/BioGRID) [PMID 27173435]; PTGES3L-AARSD1 (IntAct) [PMID 25036637]; QRICH2 (IntAct) [PMID 17353931]; RABGAP1L (IntAct/BioGRID) [PMID 27173435]; RCOR1 (IntAct/BioGRID) [PMID 27173435]; RPL23 (IntAct/BioGRID) [PMID 26186194, 28514442, 33961781]; SERBP1 (IntAct) [PMID 17353931]; SLC25A48 (BioGRID) [PMID 33961781]; SMG8 (BioGRID) [PMID 26186194]; SNAP29 (IntAct/BioGRID) [PMID 26186194, 28514442, 33961781]; STUB1 (IntAct) [PMID 25036637]; SULT1C4 (BioGRID) [PMID 33961781]; TCP1 (IntAct/BioGRID) [PMID 26186194, 28514442, 33961781]; TFPT (IntAct/BioGRID) [PMID 27173435].
EIPR1 interacts with TLE4 (BioGRID) [PMID 26186194]; TRIM25 (BioGRID) [PMID 29117863]; TRIM67 (BioGRID) [PMID 36215168]; TUBA4A (IntAct/BioGRID) [PMID 28514442]; TUFT1 (IntAct/BioGRID) [PMID 27173435]; TXN (IntAct) [PMID 17353931]; VPS50 (IntAct/BioGRID) [PMID 26186194, 26496610, 27173435, 27440922, 28514442, 33961781]; VPS51 (IntAct/BioGRID) [PMID 26186194, 27440922, 28514442, 33961781]; VPS52 (IntAct/BioGRID) [PMID 26186194, 27440922, 28514442, 33961781]; VPS53 (IntAct/BioGRID) [PMID 26186194, 27173435, 27440922, 28514442, 33961781]; VPS54 (IntAct/BioGRID) [PMID 26186194, 27440922, 28514442, 33961781]; WHAMMP3 (BioGRID) [PMID 33961781]; YEATS2 (IntAct/BioGRID) [PMID 26186194, 28514442, 33961781]; YEATS4 (IntAct/BioGRID) [PMID 27173435]; ZNF518A (IntAct/BioGRID) [PMID 28514442]; ZRANB1 (BioGRID) [PMID 35944360]; ZUP1 (BioGRID) [PMID 29576527].